CHEMBL3604174
Homo sapiens, Probes & Drugs

Targets (5):
- CYP1A2 (cytochrome P450 family 1 subfamily A member 2): biochemical pActivity 4.67
- ALOX15 (arachidonate 15-lipoxygenase): cellular pActivity 7.12
- CYP2C19 (cytochrome P450 family 2 subfamily C member 19): biochemical pActivity 5.85
- CYP3A4 (cytochrome P450 family 3 subfamily A member 4): biochemical pActivity 4.24
- CYP2C9 (cytochrome P450 family 2 subfamily C member 9): biochemical pActivity 6.3
